# PMC3180192__F2

Organism: Homo sapiens
Source: Harmonizome dataset PFOCR Pathway Figure Associations 2024
Set type: pathway
Association: protein-pathway associations extracted from figures in published literature
Measurement: association by literature curation

TGFB pathway genes in iMYC cells (Pathway Figure Optical Character Recognition, )

Genes (21):
DCN, COL4A2, BAMBI, ROR2, STAT3, TNFRSF11B, LUM, COL1A1, FMOD, SMAD1, COL12A1, CTDSPL, MGP, RHOD, TGFBR3, INHBA, HTRA1, SERPINE1, TGFBR1, ZFP36, SERPINE2

Study: PMC3180192
Link: https://pfocr.wikipathways.org/figures/PMC3180192__F2.html
